# increased hindbrain apoptosis

Organism: Mus musculus
Source: Mouse Genome Informatics, Mammalian Phenotype annotations of single-gene genotypes

increase in the number of cells of the hindbrain undergoing programmed cell death

Genes whose perturbation gives this phenotype (7):
- Hoxa1 (homeobox A1): Hoxa1<tm3.1Mrc>/Hoxa1<tm3.1Mrc> PMID:10529420
- Bcl10 (B cell leukemia/lymphoma 10): Bcl10<tm1Mak>/Bcl10<tm1Mak> PMID:11163238
- Pitpna (phosphatidylinositol transfer protein, alpha): Pitpna<tm1Vab>/Pitpna<tm1Vab> PMID:12788952
- Vac14 (Vac14 homolog (S. cerevisiae)): Vac14<Gt(RRP155)Byg>/Vac14<Gt(RRP155)Byg> PMID:17956977
- Fbln1 (fibulin 1): Fbln1<Gt(XST011)Byg>/Fbln1<Gt(XST011)Byg> PMID:18538758
- Megf10 (multiple EGF-like-domains 10): Megf10<tm1(KOMP)Vlcg>/Megf10<tm1(KOMP)Vlcg> PMID:27170117; Megf10<tm1(KOMP)Vlcg>/Megf10<+> PMID:27170117
- Luzp1 (leucine zipper protein 1): Luzp1<tm1Acch>/Luzp1<tm1Acch> PMID:18801334

Identifier: MP:0012261
Synonyms: increased rhombencephalon apoptosis
Parent terms: is a increased brain apoptosis
